# DPF1 (double PHD fingers 1)

Organism: Homo sapiens
Source: ChEA3 tissue library, upper GI
Content: genes co-expressed with the factor in samples of this tissue

Co-expressed genes (300):
RAB4B, PRR32, AC009965.1, RP5-1136G2.1, AP000620.1, SPDYE20P, THRSP, RP11-136C24.1, RPL31P57, KLF2P1, SLC25A35, IPO7P2, RPL9P5, HMGB1P35, RPL34P21, SNRPGP8, KB-1683C8.1, RP11-34P1.2, RPL9P25, VPS50, CTA-253N17.1, RPL35P3, RP1-182O16.1, RGS7BP, RP11-467M13.3,
AC090286.2, IGFL4, RP11-388B24.4, RDH5, LRRC57, WDR64, ATXN7L2, HNRNPA3P11, RGPD4, RPSAP18, ZNF329, RPS4XP10, GPAM, APOM, ZNF658B, ATPSCKMT, GRAPL, RP11-411B10.4, PLA2G2A, LRRC47, BANK1, PCDH10, KLHL4, RP5-1052I5.2, TMEM74,
RP11-302B13.1, IRS4, RP11-84H6.1, RP11-401L13.4, SGCD, CCR6, HTRA4, KGD4, RP11-444E17.6, GAPDHP73, BRAFP1, RP3-382I10.7, PPEF1, CLEC4D, RNF6, ADAMTS18, DPP10, FAM197Y7, CLEC1A, MIPEP, OXA1L, CFAP77, FAM197Y3, TIGD7, ETAA1,
NPIPA5, RPS10P16, ST3GAL2, ZNF793, CTD-2521M24.4, MIIP, MDFIC, CDK17, SYCE1L, ARHGEF33, UQCC5, HEXIM2, HGF, KCND1, EEF1A1P4, PDSS1, SULT4A1, KBTBD7, PSTPIP2, RPS4XP23, MMP11, PBX3, NUFIP1P1, ASPRV1, GABRG2,
DNAJC19P1, RP11-471J7.1, ZDHHC20P3, KLF2P2, RP11-820I16.2, SEC24B, DPY19L1P1, CHORDC2P, RP11-1152B5.1, TPT1P9, PABPC1P8, RPS4XP8, TTLL4, RP11-681H10.1, CHRNA1, RP11-365D23.2, RP13-395E19.4, PABPC1P7, CYP8B1, AC073069.2, XRRA1, ENDOV, RP11-1281K21.1, RPL17P2, CDH18,
CUL7, TMEM220, SOCS1, RNF175, RP11-241F15.7, PRKRIP1, FTH1P10, VPS35P1, MALRD1, RBM7, ST6GALNAC4P1, RP4-669P10.19, CTD-2265D6.2, RP11-485M7.1, RP11-229P13.27, FRG1HP, RPL21P1, PXYLP1, KNOP1P4, ERMN, PAPOLB, GPR173, H2BC9, SHPK, RP11-644F5.10,
RHEX, RPL4P5, CSF2, VN1R74P, TAF1B, AC005307.3, LCAT, RPL36, KLHL31, ZPR1P1, CIPC, TM6SF1, CTD-3214H19.4, TBCB, RP11-151F5.2, CFAP95, PTPN5, RPS14, FAM161A, TNN, RAC1P5, PIPOX, AKAP8, CD200, TPBG,
ZNF534, DLL4, IFT122, ZNF667, RP11-290L7.5, INTS7, GTF2IP11, SERF1A, ZSCAN31, BCHE, TVP23B, GRM7, ZRSR2, SRP14, PLEKHA4, FCRLA, PCDHB13, PMS2P9, RP11-383F6.1, AACSP1, GINM1, PCDH20, RP3-486I3.4, MAP6, AC079807.1,
COL19A1, ADAMTS6, CTTNBP2, GABRR3, RP1-228H13.2, NAXE, SLC9A7P1, RPS26P4, FGF13, RPL31P61, MTX3, FAM9B, DYNC1I2, TIA1, SERBP1P3, PTCD3, KRT18P55, RP13-198D9.4, AKAP7, PAPOLG, OAZ3, ZNF605, RPL13A, DNAJA3, HMGB1P21,
EFHC2, IPCEF1, SMCO1, NOL4L, DYNLT4, SRPK2, KCTD1, TMEM178A, GFRA2, ZPLD1, GARRE1, ABHD10, HS3ST2, GEMIN7, MOG, CTD-2339M3.1, ENY2, SLC25A34, H3-3A, XXYLT1, RPL7AP4, SNRPB2, PRMT2IP, BBS4, CSTL1,
TUT4, LRRIQ3, FZD1, ZNF114, RPS2P46, ZNF649, ADAM7, FMO1, CTD-2410N18.1, TMEM18, CMTM2, MKRN9P, NDUFS4, PLD3, ABCF2, L1TD1, FAM161B, SLC25A42, TWF2, RP11-691N7.6, SMAD1, RPL21P132, JUND, EFS, SYS1,
MTND6P19, RP11-380G5.3, BOLA2B, CNGB1, UQCRHL, RNF157, EPC1, ST3GAL3, PELO, SRRM1P2, RPSAP54, GPHRA, LEKR1, ANTKMT, BCRP3, AK6P1, PTMAP1, OC90, ITPRIPL1, FRMD4A, DACT1, RSPO2, CH17-60O17.11, IGHVII-44-2D, TCF23
